Transcription factor: ZNF829 (zinc finger protein 829)
Species: Homo sapiens
Database: ChEA3 tissue library, fibroblast
Content: genes co-expressed with the factor in samples of this tissue

Co-expressed genes (300):
MCF2L2, POLN, ZNF713, MTFMT, PCDHA9, SFXN2, DLEU1, LRRC37A9P, RPSAP36, NIBAN3, OR13I1P, ZNF37A, LRRC74B, MACROD2, KCNG4, RPS20P22, KLHL6, HAMP, SIGLEC11, STAG3L3, BTNL9, ETFBKMT, DNAAF1, TMEM145, TTC16,
GFI1B, FAM221A, RP11-124D2.7, CEACAM1, SLC60A1, ZC3H12D, RPS6KA5, ST18, LILRA2, BDH1, MTCO1P15, NIM1K, TMEM213, ASB18, ACP7, C12orf60, RP11-44D5.1, RP11-586D19.1, PDE6B, LRRC36, CD84, DPY19L1P1, RPL5P7, MAGEA10, PLEKHD1,
PPP5D1P, PLA2G4C, FRRS1L, RPL5P20, MYLK3, H3P16, RPL23P4, PSMD7P1, P2RX5-TAX1BP3, AC006509.4, TDRD12, ZNF620, IKZF3, NMNAT1, CAPS, TAF1L, SPIRE2, HINFP, MSANTD1, ZNF843, DUSP19, SCIMP, MYO15A, SGSM1, CLNK,
RHBG, LMBR1L, AP000797.2, BPHL, CSTL1, RP11-58E21.1, AK7, KLC3, STAP2, PDP2, ATP6V0D2, TRIM58, HERC2P5, ZNF765, TMEM116, VNN2, ZIM3, MAST1, CD33, LINC03042, HERC2P8, CYP2B7P, RP11-113C12.2, IGBP1P1, INO80C,
NLRP12, ZNF626, GEMIN6, COL9A1, GTPBP8, FFAR4, SLC47A1, TRIM73, CCDC27, BEAN1, CTD-2521M24.4, ABHD1, SPN, RP11-809N15.3, RP4-613B23.5, PDE6A, CRYZL1, RP11-368M16.6, C5AR1, CCL22, KCNE3, XPNPEP3, SLC19A3, TRMT10B, SLC35A3,
RBM28, CTA-246H3.11, CTD-3105H18.18, C2orf81, DNAAF10, SH2D3A, ACOT11, RP11-307A17.2, TPGS1, CCDC30, FCAR, CACNG8, OPA3, SLAMF6, TTYH1, PTCHD1, RP11-392P7.1, ZNF587, CGA, MEFV, STMND1, AP003068.18, CA5A, CARM1LP, FLG2,
PTGES3L, CYP27C1, CD38, SRP19, PMCHL1, CDH17, CCDC122, MYO1F, AKAP5, PHF21A, ZNF674, DHODH, CSMD3, KIR3DX1, CTC-281F24.3, EFCAB5, KLB, FAM227A, CIITA, SLFN12L, SLC22A20P, C1orf167, MRPS31P5, TMC7, GGT6,
IGSF6, ZNF850, OLA1P2, CFAP92, CFAP74, LIX1, TOGARAM2, TMEM40, TRIM69, MATK, ZNF283, DFFA, ATP1A4, KLRD1, GUSBP2, PSPN, SRL, PRND, CARD14, DOCK8-AS1, ATG10, CEACAM22P, REX1BD, SYTL1, UNGP1,
ZNF506, MINAR2, RASGRP3, ZNF233, ITK, OR7E94P, SAG, SYT5, NPY6RP, CYP1A2, TAF8, ANKRD44, C12orf76, M1AP, ARL17B, CTC-543D15.1, GNRHR2, ZNF169, RHEX, PTK6, GYG2P1, AC074019.2, RP11-169L17.3, TRAPPC2, HES2,
FBXL20, ZNF101, AC110926.4, FAM86C2P, NFS1, TMEM266, RP11-570L14.1, BCL2L15, GABPB2, MYO18A, ANKLE1, VSIG1, TYW1B, SVOP, DCDC1, ADGRD2, NCMAP, SMPD3, TSLIG3C, HSD17B13, GIMAP2, FAM221B, AP006285.1, AP006285.2, DFFB,
CYP4B1, ACACB, RP11-597G23.1, RP11-339B9.1, RND3, ZNF788P, ITGAL, IPO5P1, RPP14, MPV17L, ANKS3, BRI3BP, PRRG4, MRPL48, AC156455.2, LAX1, METTL2B, GSDMA, CLEC7A, APOBEC3A, AAMDC, SLC9A4, KCNB1, PADI4, CYTH4,
TMEM105, TCF23, CHST6, NPAP1, P2RX7, CFAP97D1, PLA2G7, RP11-44F14.1, SLC19A4P, AARD, RIMS2, LRMDA, BNIP3P28, DNAH17, SERPINA10, VPS37B, CROCCP3, OTUD6A, CYP8B1, ZBTB3, ZNF726, FBXL18, RP9, CTB-50L17.14, SCN11A
